MUC1
Homo sapiens, miEAA, TransmiR Transcription factors precursor

microRNAs (2):
hsa-mir-141 hsa-mir-200c
